# TNNI3K (TNNI3 interacting kinase)

Organism: Homo sapiens
Source: KEA3, prePPI library
Content: binding partners predicted by PrePPI

Interacting proteins (374):
DAPK2, CHUK, NUAK1, FYN, CASKIN2, KALRN, CDK14, ACTC1, KANK4, ANKEF1, TOM1L2, BCL3, MTPN, EPHA1, TRPA1, RNASEL, SLK, CAMTA1, MAST2, TRPV5, FABP3, DYRK1A, SPEG, BMPR1B, PSKH1,
RBBP4, TANC2, PRKAA1, ANKRD16, GPANK1, TRPC1, PHKG2, PRKG2, LRRK2, CDKL3, SRC, ANKRD46, UBD, DGKZ, MAPK15, DGKI, YWHAG, IRAK2, ASB13, RPS6KA6, CDK5R2, ANKRD55, MIB2, EP300, ANKRD18A,
MINK1, STKLD1, RPS6KL1, ANKRD17, PRICKLE2, ANKRD63, ANKRD65, ASB18, TSSK6, ANKRD1, DCLK3, RPS6KA5, GUCY2D, PRKCI, JAK2, MAPK3, ANKS4B, PSKH2, YES1, YWHAE, ANKS6, IBTK, LIMK1, UACA, ANKRD34B,
ANKFY1, ELK3, CDK5R1, PEAK1, POTEF, AIP, ANKK1, CORO1C, ANKS1A, ANKRD23, MAPK12, CDKL4, MYBPC3, ANK1, ANKRD29, CASP9, TUBB2A, ULK2, HSPA4, HACE1, ANKRD31, TAOK3, DDR2, KIDINS220, ACAP3,
ERBB4, HUNK, ZDHHC13, ASB7, ASZ1, PRKG1, SGK3, CDK18, FGR, MAP3K19, KANK2, POTEC, ILK, DCLK1, ASB9, ERBB3, RPS6KB1, CSNK2A1, CDC42BPA, ANKRD50, PRKCZ, DYRK1B, TUBA8, NFKB2, NOTCH1,
OBSCN, BARD1, TRPV6, GRK5, ASB3, SOWAHD, ANKS3, AKT1, GRK2, ISL1, CDK13, MAPK4, EPHA8, CASP3, RASGRP4, CAMK1, CIT, EGFR, ANKLE2, ASB8, FANK1, HIPK3, RPS6KA1, PRKACG, PLK2,
ERF, ANKRD61, TRPC4, CAMK2D, AGAP1, PRKCQ, ZDHHC17, CTTNBP2, PAK1, ANKRD13B, MYO3A, STK38, FEM1A, FGFR4, NRK, PRKAG2, ACVR1C, BCORL1, PPP1R16A, TSSK3, PAK5, RB1, CASP7, GIT2, MIB1,
ANKRD26, HCK, MARK2, ASB12, MAPK6, ABTB3, ANK2, MAST1, TNNI3, RSKR, ANKRD39, ERBB2, ANKRD35, ANKIB1, ANKRD9, HSP90AA1, TTBK1, POTEA, PRKAB1, PRKAR2B, GLS, ETS2, TUBB4B, TLK2, ASB6,
LRRK1, ULK3, ULK1, CDKN2D, ANKRD52, MAPK10, ASPG, CDK1, PDGFRA, CAMK2A, PKN1, TRIB1, NFKB1, ETS1, PRICKLE1, NUDT12, MYO3B, KANK1, SGK2, ANKZF1, ASB15, ANKRD22, CDKN2A, ASB11, MAP4K1,
ESPNL, CASP14, PPP1R12B, CCND1, BRCA1, USH1G, CASP8, ASB5, MAPK14, BRSK2, CDK6, ANKRD34A, CCNA2, STK31, BCR, ANKRD10, ANKRD33B, BCOR, TONSL, PAK3, MAPK1, ANKRD36B, NEK10, TANC1, ANKMY1,
CLPB, INVS, PKN3, NPR2, CLK2, ACTA1, CDKL1, ANKRD53, ANKRD13C, PRAG1, STK25, UBQLN3, NFKBIA, TUBA1C, HIPK1, ANKRD24, MAP3K12, ASB10, PPP1R27, TP53, NOTCH4, PRKCA, DAPK1, MAP4K4, ERG,
KSR1, LIMS2, ANKRD34C, CDK15, ELK4, STAT1, ANKDD1A, TNKS, MAP3K13, PAK6, TUBA1A, PLA2G6, ANKRD44, ANKMY2, BLK, ANKRD7, ASB1, CLIP4, PRKCG, MAP3K10, MYLK2, RPS6KA2, ANKAR, PRKACB, AURKA,
ANKRD30B, PPP2CA, AGAP5, ANKRD42, NIM1K, GRK6, PRKAR1B, MAST3, SNRK, JAK3, ANKS1B, AAK1, SIK3, STK39, LYN, AMHR2, GSK3A, OSBPL1A, PIM1, KDM6B, ASB4, ANKRD62, TRPV1, AGAP3, SLF1,
CLK4, IKBKB, MAPK8, ASB14, PTK6, HIPK4, CSNK1A1, CDK20, NOTCH2, ANKRD37, NEK5, ABL1, LCK, PNCK, BRSK1, UBC, ACBD6, TEX14, SNCAIP, PLK3, GSK3B, PRKCB, NEK9, ASB16, HADHB,
CLIP3, ESPN, TTBK2, TUBA1B, SHANK3, ANKRD40, RELA, MAST4, POTED, ANKRD6, CAMKV, AGAP2, MYLK3, YWHAB, MAP3K11, ACAP1, GRK4, ANKRA2, CAMKK1, TNNI3K, GUCY2F, TRIM28, TRIO, PPP1CC
